Organism: Homo sapiens
Source: RegNetwork

Targets (3):
- CALCOCO1 (calcium binding and coiled-coil domain 1)
- SPP1 (secreted phosphoprotein 1)
- STAMBP (STAM binding protein)

Regulator: CTNNBL1 (catenin beta like 1)
